GO term: post-anal tail morphogenesis
Species: Rattus norvegicus
Database: Gene Ontology annotations
Description: The process in which a post-anal tail is generated and organized. A post-anal tail is a muscular region of the body that extends posterior to the anus. The post-anal tail may aid locomotion and balance.
Identifier: GO:0036342
Parent terms: is a anatomical structure morphogenesis
Aspect: biological process
Evidence codes: ISO sequence orthology

Genes annotated directly (3):
- Fgfr3 (fibroblast growth factor receptor 3): involved in, ISO
- Npr2 (natriuretic peptide receptor 2): involved in, ISO
- Prickle1 (prickle planar cell polarity protein 1): involved in, ISO

Genes annotated directly: acts upstream of or within, ISO (23):
- Sfrp2 (secreted frizzled-related protein 2)
- Ripply2 (ripply transcriptional repressor 2)
- Fgf3 (fibroblast growth factor 3)
- Tmed2 (transmembrane p24 trafficking protein 2)
- Palb2 (partner and localizer of BRCA2)
- Epha2 (Eph receptor A2)
- Dchs1 (dachsous cadherin-related 1)
- Ift54 (intraflagellar transport 54)
- Tcf15 (transcription factor 15)
- Fzd3 (frizzled class receptor 3)
- Wnt5a (Wnt family member 5A)
- Sfrp5 (secreted frizzled-related protein 5)
- Lrp6 (LDL receptor related protein 6)
- Sp5 (Sp5 transcription factor)
- Hes7 (hes family bHLH transcription factor 7)
- Vangl2 (VANGL planar cell polarity protein 2)
- Tbxt (T-box transcription factor T)
- Scrib (scribble planar cell polarity protein)
- Tp63 (tumor protein p63)
- Chst11 (carbohydrate sulfotransferase 11)
- Axin1 (axin 1)
- Wnt3a (Wnt family member 3A)
- Med12 (mediator complex subunit 12)
